Organism: Mus musculus
Source: Gene Ontology annotations
Aspect: biological process
Evidence codes: IBA biological aspect of ancestor; IEA electronic annotation; IMP mutant phenotype; ISO sequence orthology

Genes annotated directly (5):
- Pde4a (phosphodiesterase 4A, cAMP specific): acts upstream of or within, IMP PMID:18923023
- Rack1 (receptor for activated C kinase 1): involved in, IEA; ISO
- Mrap2 (melanocortin 2 receptor accessory protein 2): involved in, IBA
- Mrap (melanocortin 2 receptor accessory protein): involved in, IBA
- Pde10a (phosphodiesterase 10A): acts upstream of or within, IMP PMID:18923023

Further genes annotated to more specific terms (24):
Sstr4 Nos1 Pde2a a Oprl1 Pde4d Grk5 Crhr2 Nrxn1 Arrdc3 Pde3a Crtc3 Pde4b Mgrn1 Oprm1 Gsk3a Grk2 Aplp1 Gnai2 Adrb1 Atp2b4 Agrp Pomc Ptger3

GO term: regulation of adenylate cyclase-activating G protein-coupled receptor signaling pathway
Any process that modulates the frequency, rate or extent of an adenylate cyclase-activating G protein-coupled receptor signaling pathway.
Identifier: GO:0106070
Synonyms: regulation of adenylate cyclase-activating G-protein coupled receptor signaling pathway
Parent terms: is a regulation of G protein-coupled receptor signaling pathway
Regulates: regulates adenylate cyclase-activating G protein-coupled receptor signaling pathway
Child terms with annotated genes: positive regulation of adenylate cyclase-activating G protein-coupled receptor signaling pathway (8); negative regulation of adenylate cyclase-activating G protein-coupled receptor signaling pathway (20)
